GO term: iron ion transmembrane transporter inhibitor activity
Species: Homo sapiens
Database: Gene Ontology annotations
Description: Binds to and stops, prevents, or reduces the activity of an iron ion transmembrane transporter.
Identifier: GO:0097690
Synonyms: iron channel inhibitor activity
Parent terms: is a transporter inhibitor activity
Aspect: molecular function
Evidence codes: IBA biological aspect of ancestor; IDA direct assay

Genes annotated directly (1):
- HAMP (hepcidin antimicrobial peptide): enables, IDA (has input SLC40A1) PMID:15514116; IBA
